Organism: Escherichia coli K-12
Source: Gene Ontology annotations
Aspect: molecular function
Evidence codes: IBA biological aspect of ancestor; IDA direct assay; IEA electronic annotation

Genes annotated directly (1):
- ggt: enables, IDA PMID:2877974; IEA; IBA

GO term: glutathione gamma-glutamate hydrolase
Catalysis of the reaction: glutathione + H2O = L-cysteinylglycine + L-glutamate.
Identifier: GO:0036374
Synonyms: glutathione hydrolase activity
Parent terms: is a omega peptidase activity; is a threonine-type peptidase activity
